Organism: Drosophila melanogaster
Source: FlyEnrichr library GO Biological Process 2018
Set type: genes annotated to a Gene Ontology biological process

Genes (10):
Asap hh Lam Mgtor Nup107 Nup154 Nup358 Parp1 Ttd14 upd1

Gene set: positive regulation of cellular protein localization (GO:1903829)
